Gene set: ELK3 human tf ARCHS4 coexpression
Species: Homo sapiens
Database: Enrichr library ARCHS4 TFs Coexp
Set type: genes whose expression correlates most with the named gene across public RNA-seq samples
Resource: http://amp.pharm.mssm.edu/archs4

Genes (299):
MMP14, ECE1, ZYX, HMGA1, SKAP2, MYL9, TGFBR2, CARD19, RAP1B, CATSPER1, ZNF185, MAP3K7CL, ITGA5, TAGLN2, CAV2, MYADM, GAS2L1, DNMBP, APCDD1L, ANKRD28, SERINC3, PHLDA1, WWTR1, FXYD5, MBNL1,
ARHGEF28, MICAL2, GPX1, RBMS2, PTTG1IP, PXN, FSTL1, PDLIM4, SPANXB1, LIMS1, GRAP2, VAMP3, OSBPL3, TP53INP1, MYH9, MMP2, ITPRIPL2, HSPG2, PHLDA2, DDX11L1, PPP1R18, EMP1, CAVIN3, ELOVL1, CTDSPL,
PLAU, TMEM171, RHOC, MYO1C, TAX1BP3, ROBO4, EFCAB14, NCBP2L, CAV1, TUBB1, MFSD1, WDR1, GLIPR1, IGFBP4, UBASH3B, ANO6, DPYD, GREM1, UBE2J1, CAVIN1, CCNY, ADAM9, SMAD3, LAMC1, EMP3,
SHC1, LRP10, MVP, CDCP1, LMNA, VCL, TPD52L2, SLC10A3, FRMD6, ZFP36L2, NPR3, CLIC4, MSRB3, STEAP3, RUFY1, NRP1, RHOA, RAB27B, MAX, AKAP19, SLC39A13, CD93, PLIN3, SMIM3, PECAM1,
DNTT, ITGA3, HACD4, SH2B3, GGTA1P, MSN, CDH5, KCTD9, FLI1, FKBP1A, HRH1, TPT1, COL6A1, LRRFIP1, ETS1, RP11-578F21.9, ESYT2, ANXA5, DAP, PEAR1, BMP6, GPR68, CST1, KLHL5, RGS10,
RAB34, ABLIM3, BGN, F2R, PLP2, CAVIN2, EHD4, SLC20A1, ACVR1, NIBAN2, CXCR2P1, TNFRSF12A, TGFB1, CCN1, HDAC7, TRAM1, TMEM123, PALM2AKAP2, CD9, COL13A1, MPIG6B, CCND1, CKAP4, CALCOCO1, CD164,
LTBP1, TRAPPC1, RALB, JAK1, PTPN12, SELENON, ANTXR2, KIF28P, CAST, MYOF, SELP, ILK, LEPROT, NFATC2, XAGE1B, DRAP1, NHERF2, RRAS, HEG1, SERPINE1, LOXL2, TGFBI, LASP1, IKBIP, BCAR3,
CTD-2576F9.1, FN1, MTPN, BMI1, DDX11L2, CLIC1, ADGRL4, LTBP2, LAMA4, ITGB1, KLF6, SLC66A3, RSU1, ECSCR, ITGB5, SMOX, TIMP2, ESAM, PTGS1, MYEOV, FOSL1, TNFRSF1A, CYB5R3, TREML1, TLN1,
AMIGO2, CST4, JCAD, CTSA, TGM2, STOM, DAPP1, VAMP7, IL6ST, UBXN11, AQP10, NT5E, LRRC32, EXT1, SYDE1, SNAP23, PRSS23, PDLIM7, PLXND1, PXDN, OSMR, RUNX1, SMURF2, CST2, LY6G6F,
LPCAT2, TMOD3, SFXN3, RBMS1, CRTAP, CD59, MYB, DAB2, TAB2, AHR, S100A4, HYAL2, LAYN, VEGFC, EHD2, GSTA6P, CTC-432M15.3, ITGB3, SMTN, RGS18, ANXA1, DDX11L10, CD151, ACTN1, AP003419.11,
S100A16, XAGE1A, S100A6, RASA3, SH3KBP1, GNG11, GALNT10, SCGB1C2, THBS1, SCGB1C1, IFI16, PARP4, TEK, NECAP2, CD109, LGALS1, ENG, VIM, KIRREL1, TUBB6, ARHGAP29, B4GALT6, GFI1B, PARVA, ARHGAP18,
SRPX, ANXA2, IQGAP1, SPOCD1, DLC1, TPM4, TGFB1I1, FLII, RP11-1180F24.1, GAS6, PLEK2, ITGA2, F13A1, PRR29, GP1BA, HHEX, EPHA2, TRAM2, FBN1, PPBP, PF4V1, CRIM1, LIMS3, LOX
